Organism: Candida albicans SC5314
Source: Gene Ontology annotations
Aspect: molecular function
Evidence codes: IBA biological aspect of ancestor

Genes annotated directly (1):
- ALG11 (alpha-1,2-mannosyltransferase): enables, IBA

GO term: GDP-Man:Man(3)GlcNAc(2)-PP-Dol alpha-1,2-mannosyltransferase activity
Catalysis of the reaction: an alpha-D-Man-(1->3)-[alpha-D-Man-(1->6)]-beta-D-Man-(1->4)-beta-D-GlcNAc-(1->4)-alpha-D-GlcNAc-diphospho-di-trans,poly-cis-dolichol + 2 GDP-alpha-D-mannose = an alpha-D-Man-(1->2)-alpha-D-Man-(1->2)-alpha-D-Man-(1->3)-[alpha-D-Man-(1->6)]-beta-D-Man-(1->4)-beta-D-GlcNAc-(1->4)-alpha-D-GlcNAc-diphospho-di-trans,poly-cis-dolichol + 2 GDP + 2 H+.
Identifier: GO:0004377
Parent terms: is a alpha-1,2-mannosyltransferase activity; is a GlcNAc(2)-PP-Dol mannosyltransferase activity
